# autosomal recessive complex spastic paraplegia type 9B

Organism: Homo sapiens
Source: GenCC gene-disease validity submissions

Genes (1):
- ALDH18A1 (aldehyde dehydrogenase 18 family member A1): limited (autosomal recessive, Ambry Genetics); strong (autosomal dominant, Labcorp Genetics (formerly Invitae)) PMID:2629758 PMID:11092761; strong (autosomal recessive, Labcorp Genetics (formerly Invitae)) PMID:11092761 PMID:18478038; supportive (autosomal recessive, Orphanet) PMID:26026163; 2 more

Identifier: MONDO:0014702
